CCDC106
Homo sapiens, Harmonizome dataset Pathway Commons Protein-Protein Interactions

coiled-coil domain containing 106.  (NCBI Entrez Gene Database, 29903)

Link: http://www.ncbi.nlm.nih.gov/gene/29903
Set type: interacting protein
Association: protein-protein associations from low-throughput or high-throughput protein-protein interaction data
Measurement: association by data aggregation

Genes (213):
ACAD11, ACTB, ACTN1, ACTN3, ACTR3, AKAP9, ANAPC5, ANKFY1, AP2A1, APP, ARPC2, ASB2, ATF4, ATG2A, BICD1, BRD8, CCAR1, CDC16, CDC5L, CGN, CHM, CLASP2, CLCF1, CNN1, COPB2,
COPG2, COPS6, CPSF6, CPT1A, CRMP1, CTNNB1, CTTN, CWC15, CWC27, DDX39A, DDX3X, DDX41, DDX50, DLGAP4, DNTTIP1, EDC4, EEF1A2, EEF1G, EPB41L5, ERG28, ESR1, ESR2, FAM120A, FIP1L1, FLG,
FLNB, FLNC, FMR1, FTSJ3, GFAP, GIGYF1, GNB3, GNL2, GNL3, GOLGA3, GOLGA4, GSN, GSPT1, GTF3C1, GTF3C4, GTF3C5, GTPBP4, H1-2, HCFC1, HCFC2, HEATR4, HP1BP3, HR, HSPA6, HSPA8,
HTATSF1, KAT5, KATNAL2, KHDRBS1, KRI1, LAD1, LARP1, LAS1L, LONP1, LRIF1, LRRC1, LRRC59, LYAR, MED1, MED12, MED13, MED14, MED16, MED17, MED23, MED24, MED27, MED4, MIDEAS, MRPL44,
MRPL45, MRPS15, MRPS2, MRPS21, MRPS22, MRPS27, MRPS31, MRPS5, MRPS9, MTA2, MYBBP1A, MYL6, MYLK2, MYO1C, MYO3B, NAT10, NBPF8, NCBP1, NCOA3, NOP56, NRIP1, NUP205, PABPC1L, PABPC3, PABPC5,
PBRM1, PELP1, PES1, PIK3R4, PKP3, PRDX3, PRDX4, PREPL, PRKDC, PRKRA, PROSER2, PRPF31, PRPH, PRRC2C, PSMD1, PTCD3, RACK1, RALY, RBM10, RBM14, RBM25, RBM43, RBM47, RBM48, RBMXL2,
RIF1, RMDN3, RPF2, RPL13AP3, RPL17, RPL18A, RPL23, RPL23A, RPL29, RPL32, RPL36, RPL36AL, RPL3L, RPL7, RPL7A, RPLP0, RPS11, RPS13, RPS16, RPS18, RPS24, RPS25, RPS26, RPS27L, RPS3,
RPS4X, RPS4Y1, RPS6, RPS7, RPS9, RRBP1, RRP12, RTCB, SCN1A, SERBP1, SETDB1, SF3A1, SF3B3, SIN3A, SIPA1L2, SLC7A6, SMARCA5, SMARCC2, SMC1A, SMN2, SMTN, SND1, SPRR1B, SRSF2, SRSF5,
SSR1, SYNGAP1, TAF15, TCOF1, TEX10, THOC6, TOGARAM1, TP53, TRIM24, UTP14A, VIM, WDR18, WDR62
